adult pineal parenchymal tumor
Homo sapiens, Alliance of Genome Resources disease annotations

Identifier: DOID:5031
Synonyms: adult pineal parenchymal neoplasm
Parent terms: is a pineal gland cancer
Evidence codes: IEP expression pattern

Associated genes (1):
- MKI67 (marker of proliferation Ki-67): marker, IEP PMID:21696422
